abdominal segment 10 anterior compartment
Drosophila melanogaster, FlyBase phenotype annotations (phenotypic class, or the anatomical structure affected)

Any embryonic segment anterior compartment (FBbt:00111533) that is part of some abdominal segment 10 (FBbt:00000031).

Identifier: FBbt:00007608
Parent terms: is a embryonic segment anterior compartment; part of abdominal segment 10; part of parasegment 15

Genes whose perturbation gives this phenotype (1):
- smo (smoothened): smo<unspecified> PMID:12466197
